Gene list: PMC7726592-tvst-9-13-14.nxml--4E-BP1 DLX4
Species: Homo sapiens
Database: Enrichr library Rummagene transcription factors
Study: PMC7726592
Set type: gene sets mined from supplementary tables of open-access papers
Resource: https://rummagene.com/

Genes (19):
- CASP3 (caspase 3)
- CCL13 (C-C motif chemokine ligand 13)
- CCL19 (C-C motif chemokine ligand 19)
- CA9 (carbonic anhydrase 9)
- CCL20 (C-C motif chemokine ligand 20)
- CCL15 (C-C motif chemokine ligand 15)
- CCL11 (C-C motif chemokine ligand 11)
- ADA (adenosine deaminase)
- NGF (nerve growth factor)
- AR (androgen receptor)
- CCL8 (C-C motif chemokine ligand 8)
- NPPB (natriuretic peptide B)
- AGRP (agouti related neuropeptide)
- BDNF (brain derived neurotrophic factor)
- AXIN1 (axin 1)
- CCL23 (C-C motif chemokine ligand 23)
- CCL25 (C-C motif chemokine ligand 25)
- ARTN (artemin)
- TNFSF13B (TNF superfamily member 13b)
